Relations of Homo sapiens C2CD4B in curated interaction databases, through Pathway Commons

C2CD4B interacts with ADAMTS13 (BioGRID) [PMID 33961781]; ADGRV1 (BioGRID) [PMID 33961781]; AGGF1 (BioGRID) [PMID 33961781]; ALDH18A1 (BioGRID) [PMID 33961781]; ALPK2 (BioGRID) [PMID 33961781]; APBA2 (BioGRID) [PMID 33961781]; APC (BioGRID) [PMID 33961781]; ARMCX3 (BioGRID) [PMID 33961781]; CELSR1 (BioGRID) [PMID 33961781]; CELSR2 (BioGRID) [PMID 33961781]; CNOT11 (BioGRID) [PMID 33961781]; DCAF1 (BioGRID) [PMID 33961781]; DICER1 (BioGRID) [PMID 33961781]; ERBIN (BioGRID) [PMID 33961781]; FAT1 (BioGRID) [PMID 33961781]; FAT3 (BioGRID) [PMID 33961781]; FAT4 (BioGRID) [PMID 33961781]; FEZ2 (BioGRID) [PMID 33961781]; FRAS1 (BioGRID) [PMID 33961781]; FREM2 (BioGRID) [PMID 33961781]; FZD3 (BioGRID) [PMID 33961781]; GPRASP2 (BioGRID) [PMID 33961781]; HERC1 (BioGRID) [PMID 33961781]; ICE1 (BioGRID) [PMID 33961781]; KIAA0232 (BioGRID) [PMID 33961781].
C2CD4B interacts with LRP1B (BioGRID) [PMID 33961781]; MACF1 (BioGRID) [PMID 33961781]; MPDZ (BioGRID) [PMID 33961781]; PALS1 (BioGRID) [PMID 33961781]; PASK (BioGRID) [PMID 33961781]; PATJ (BioGRID) [PMID 33961781]; PCDH7 (BioGRID) [PMID 33961781]; PHKB (BioGRID) [PMID 33961781]; PLXNB2 (BioGRID) [PMID 33961781]; PPP1R15B (BioGRID) [PMID 33961781]; RB1 (BioGRID) [PMID 33961781]; SCN4A (BioGRID) [PMID 33961781]; SETD2 (BioGRID) [PMID 33961781]; SVIL (BioGRID) [PMID 33961781]; TARBP2 (BioGRID) [PMID 33961781]; TCF25 (BioGRID) [PMID 33961781]; ZNF496 (BioGRID) [PMID 33961781]; ZSWIM8 (BioGRID) [PMID 33961781].